# cerebral cortex radial glia-guided migration

Organism: Gallus gallus
Source: Gene Ontology annotations
Aspect: biological process
Evidence codes: IEA electronic annotation

The radial migration of neuronal or glial precursor cells along radial glial cells during the development of the cerebral cortex.

Genes annotated directly (1):
- ADGRG1 (adhesion G protein-coupled receptor G1): involved in, IEA

Further genes annotated to more specific terms (7):
RELN, LAMB1, SRGAP2, SUN2, SUN1, ZMIZ1, DAB2IP

Identifier: GO:0021801
Synonyms: cerebral cortex radial glia guided migration; cerebral cortex radial glia-dependent cell migration
Parent terms: is a cerebral cortex radially oriented cell migration; is a telencephalon glial cell migration
Child terms with annotated genes: neuronal-glial interaction involved in cerebral cortex radial glia guided migration (1); cell motility involved in cerebral cortex radial glia guided migration (4); layer formation in cerebral cortex (3); pyramidal neuron migration to cerebral cortex (1)
